autosomal dominant nonsyndromic deafness 76
Saccharomyces cerevisiae S288C, Alliance of Genome Resources disease annotations

An autosomal dominant nonsyndromic deafness characterized by progressive or nonprogressive hearing loss with variable age at onset and typically is more severe at higher frequencies that has material basis in heterozygous mutation in the PLS1 gene on chromosome 3q23.

Identifier: DOID:0112167
Synonyms: autosomal dominant deafness 76; DFNA76; HEARING LOSS, AUTOSOMAL DOMINANT 76; PLS1-RELATED CONDITION
Parent terms: is a autosomal dominant nonsyndromic deafness
Evidence codes: IEA electronic annotation

Associated genes (1):
- SAC6 (fimbrin): implicated via orthology, IEA based on PLS1 (Hsa)
